M1 neuron
Caenorhabditis elegans, Alliance of Genome Resources curated wild-type expression

Neuron class of one pharyngeal motorneuron.

Identifier: WBbt:0004488
Parent terms: is a pharyngeal motor neuron; is a cholinergic neuron; part of terminal bulb

Genes expressed here (39):
- alr-1 (Homeobox ARX homolog alr-1): (L4 larva Ce, in situ reporter) PMID:32814896
- C10C6.7 (uncharacterized protein): (Nematoda Life Stage, in situ reporter) PMID:26949257
- ceh-100 (Homeobox domain-containing protein): (L4 larva Ce, expression assay) PMID:32814896
- ceh-21 (Homeobox protein ceh-21): (L4 larva Ce, in situ reporter) PMID:32814896
- ceh-30 (Homeobox protein ceh-30): (L4 larva Ce, in situ reporter) PMID:32814896
- ceh-32 (Homeobox protein ceh-32): (L4 larva Ce, expression assay) PMID:32814896
- ceh-34 (Homeobox protein ceh-34): (L4 larva Ce, in situ reporter) PMID:32814896; (Nematoda Life Stage, in situ reporter) PMID:20713707
- ceh-38 (Homeobox protein ceh-38;One cut domain family member): (L4 larva Ce, in situ reporter) PMID:32814896
- ceh-39 (Homeobox protein ceh-39): (L4 larva Ce, in situ reporter) PMID:32814896
- ceh-41 (Homeobox domain-containing protein): (L4 larva Ce, in situ reporter) PMID:32814896
- ceh-44 (Homeobox protein cut-like ceh-44): (L4 larva Ce, expression assay) PMID:32814896
- ceh-48 (One cut domain family member): (L4 larva Ce, in situ reporter) PMID:32814896
- ceh-58 (Homeobox domain-containing protein): (L4 larva Ce, expression assay) PMID:32814896
- ceh-74 (Homeobox domain-containing protein): (L4 larva Ce, in situ reporter) PMID:32814896
- ceh-79 (Homeobox domain-containing protein): (L4 larva Ce, in situ reporter) PMID:32814896
- ceh-82 (Homeobox domain-containing protein): (L4 larva Ce, in situ reporter) PMID:32814896
- ceh-88 (Homeobox domain-containing protein): (L4 larva Ce, in situ reporter) PMID:32814896
- dbl-1 (Protein dbl-1): (Nematoda Life Stage, in situ reporter) PMID:9847238
- exc-7 (RRM domain-containing protein): (newly molted young adult hermaphrodite Ce, expression assay) PMID:32550450
- fax-1 (Nuclear hormone receptor family member fax-1): (Nematoda Life Stage, in situ reporter) PMID:10648229
- flp-26 (GGAGEPLAFSPDMLSLRF-amide): (Nematoda Life Stage, in situ reporter) PMID:33378642
- flp-32 (FMRF-Like Peptide): (Nematoda Life Stage, in situ reporter) PMID:33378642
- glr-2 (Glutamate receptor 2): (Nematoda Life Stage, in situ reporter) PMID:11222641; (Nematoda Life Stage, in situ reporter) PMID:33378642; 1 more
- gpa-2 (Guanine nucleotide-binding protein alpha-2 subunit): (Nematoda Life Stage, in situ reporter) PMID:9055081
- gpla-1 (Bursicon): (Nematoda Life Stage, expression assay) PMID:35324425; (Nematoda Life Stage, immunohistochemistry) PMID:19735483; 1 more
- inx-13 (Innexin): (Nematoda Life Stage, in situ reporter) PMID:19621339
- lim-7 (LIM/homeobox protein lim-7): (L4 larva Ce, in situ reporter) PMID:32814896
- lin-41 (Protein lin-41): (Nematoda Life Stage, expression assay) PMID:35622497
- lite-1 (High-energy light unresponsive protein 1): (Nematoda Life Stage, in situ reporter) PMID:25640076
- lury-1 (LURY-1-2): (Nematoda Life Stage, in situ reporter) PMID:28847365; (larva Ce, in situ reporter) PMID:28847365; 1 more
- pezo-1 (Piezo-type mechanosensitive ion channel component 1): (Nematoda Life Stage, in situ reporter) PMID:35100363
- pnc-1 (nicotinamidase): (Nematoda Life Stage, in situ reporter) PMID:24753121
- ric-19 (Resistance to inhibitors of cholinesterase protein 19): (Nematoda Life Stage, in situ reporter) PMID:12885562
- str-97 (Serpentine receptor class r-10): (Nematoda Life Stage, in situ reporter) PMID:29293491
- tbx-2 (T-box protein 2): (Nematoda Life Stage, immunohistochemistry) PMID:14750151
- tor-2 (Torsin): (Nematoda Life Stage, in situ reporter) PMID:15829632
- unc-17 (Vesicular acetylcholine transporter unc-17): (Nematoda Life Stage, in situ reporter) PMID:26705699; (Nematoda Life Stage, in situ reporter) PMID:33378642; 1 more
- unc-47 (Vesicular GABA transporter): (Nematoda Life Stage, in situ reporter) PMID:27740909
- zag-1 (Zinc finger E-box-binding homeobox protein zag-1): (L4 larva Ce, in situ reporter) PMID:32814896
